spermatogenic failure 72
Mus musculus, Alliance of Genome Resources disease annotations

A spermatogenic failure characterized by multiple morphologic abnormalities of the sperm flagella, resulting in lack of sperm motility, that has material basis in homozygous mutation in the WDR19 gene on chromosome 4p14.

Identifier: DOID:0070571
Synonyms: SPGF72
Parent terms: is a autosomal recessive disease; is a spermatogenic failure
Evidence codes: IEA electronic annotation

Associated genes (1):
- Wdr19 (WD repeat domain 19): implicated via orthology, IEA based on WDR19 (Hsa)
